Organism: Macaca mulatta
Source: Gene Ontology annotations
Aspect: biological process
Evidence codes: IBA biological aspect of ancestor; IEA electronic annotation; ISS sequence or structural similarity

Genes annotated directly (4):
- PRNP (prion protein): involved in, IEA; IBA
- CA8 (carbonic anhydrase 8): involved in, IBA
- CCL3 (chemokine (C-C motif) ligand 3): involved in, ISS
- TREM2 (triggering receptor expressed on myeloid cells 2): involved in, IEA; IBA

Genes annotated directly: involved in, IEA (17):
- APP (amyloid beta precursor protein)
- CALCR (calcitonin receptor)
- CDH13 (cadherin 13)
- EDN1 (endothelin 1)
- EDN2 (endothelin 2)
- GPR62 (G protein-coupled receptor 62)
- GRM5 (glutamate metabotropic receptor 5)
- HTT (huntingtin)
- IAPP (islet amyloid polypeptide)
- LACRT (lacritin)
- NEUROD2 (neuronal differentiation 2)
- NMUR1 (neuromedin U receptor 1)
- P2RX4 (purinergic receptor P2X 4)
- PDGFRA (platelet derived growth factor receptor alpha)
- PDGFRB (platelet derived growth factor receptor beta)
- PTPRC (protein tyrosine phosphatase receptor type C)
- RAMP3 (receptor activity modifying protein 3)

Further genes annotated to more specific terms (11):
PCP4, PTBP1, CAMTA1, LMCD1, C9H10orf71, SPPL3, CHP2, IGF1, CHERP, SLC9A1, CIB1

GO term: positive regulation of calcium-mediated signaling
Any process that activates or increases the frequency, rate or extent of calcium-mediated signaling.
Identifier: GO:0050850
Synonyms: positive regulation of calcium-mediated signalling; up regulation of calcium-mediated signaling; up-regulation of calcium-mediated signaling; upregulation of calcium-mediated signaling
Parent terms: is a regulation of calcium-mediated signaling; is a positive regulation of intracellular signal transduction
Regulates: positively regulates calcium-mediated signaling
Child terms with annotated genes: positive regulation of calcineurin-mediated signaling (11); positive regulation of CAMKK-AMPK signaling cascade (3)
